Regulon: ABI5 binding targets
Species: Arabidopsis thaliana
Database: Plant Cistrome DAP-seq (O'Malley et al. 2016)
Family: bZIP
Product: Basic-leucine zipper (bZIP) transcription factor family protein
GEO sample: GSM1925771
Assay: DAP-seq on native, methylated leaf genomic DNA
Peaks: 4855
Target rule: peak summit from 1,000 bp upstream to 200 bp downstream of the gene start

Genes with a peak near their start (2516):
A/N-InvB, A/N-InvC, AAE14, AAE17, AAE3, AAE7, AAH, AAP7, AAPT1, ABCA10, ABCA11, ABCA12, ABCA9, ABCB21, ABCB28, ABCB3, ABCC13, ABCC5, ABCE3, ABCF1, ABCF2, ABCF5, ABCG1, ABCG16, ABCG25,
ABCG34, ABCG7, ABCI19, ABCI21, ABF3, ABI5, ABIL1, ACD2, ACR1, ACR6, ACR7, ACR8, ACT12, ACX2, ACYB-2, ADF3, ADH1, ADK, AE7, AFP1, AFP2, AFP3, AGL17, AGL21, AGL44,
AGO1, AGO2, AGP1, AGP2, AGT2, AGT3, AGY1, AHG1, AHL18, AIR12, AIRP2, AK-HSDH I, AK-HSDH II, AKR4C10, ALB3, ALDH2C4, ALDH3I1, ALDH5F1, ALG3, ALIS5, ALP, ALPHA-VPE, ALS3, ALY1, AMY3,
ANNAT1, ANT1, ANTR2, AOR, AOX1A, AOX2, APE1, APPR6, APR2, APS1, APX2, AQI, ARA-2, ARA12, ARF2, ARLA1C, ARO2, ARP8, ARPC3, AS1, ASG1, ASG4, ASIL2, ASP3, AT-HSFA7B,
AT1G01240, AT1G01830, AT1G01840, AT1G01940, AT1G02074, AT1G02660, AT1G02670, AT1G02700, AT1G02816, AT1G03030, AT1G03040, AT1G03050, AT1G03260, AT1G03270, AT1G03440, AT1G03520, AT1G04140, AT1G04290, AT1G04320, AT1G04420, AT1G04500, AT1G04501, AT1G04560, AT1G04985, AT1G05350,
AT1G05805, AT1G05870, AT1G06120, AT1G07030, AT1G07080, AT1G07175, AT1G07210, AT1G07500, AT1G07590, AT1G07820, AT1G07830, AT1G07870, AT1G08040, AT1G08170, AT1G08210, AT1G08890, AT1G09470, AT1G09480, AT1G09520, AT1G09870, AT1G10020, AT1G10090, AT1G10350, AT1G11010, AT1G11020,
AT1G11070, AT1G11145, AT1G11230, AT1G11380, AT1G11480, AT1G11880, AT1G11930, AT1G11960, AT1G11970, AT1G12030, AT1G12120, AT1G12130, AT1G12423, AT1G12451, AT1G12570, AT1G12600, AT1G12990, AT1G13640, AT1G13820, AT1G14010, AT1G14020, AT1G14205, AT1G14345, AT1G14490, AT1G15045,
AT1G15140, AT1G15150, AT1G15165, AT1G15170, AT1G15175, AT1G15180, AT1G15290, AT1G15320, AT1G15330, AT1G15730, AT1G15740, AT1G15800, AT1G15810, AT1G15830, AT1G15970, AT1G16290, AT1G16740, AT1G16790, AT1G16850, AT1G17615, AT1G18090, AT1G18270, AT1G18310, AT1G18320, AT1G18360,
AT1G18460, AT1G18610, AT1G18680, AT1G18740, AT1G18770, AT1G18773, AT1G18900, AT1G18940, AT1G18950, AT1G19000, AT1G19140, AT1G19210, AT1G19230, AT1G19394, AT1G19396, AT1G19490, AT1G19530, AT1G19650, AT1G19660, AT1G19680, AT1G19840, AT1G19970, AT1G19980, AT1G20030, AT1G20070,
AT1G20100, AT1G20110, AT1G20170, AT1G20180, AT1G20225, AT1G20230, AT1G20270, AT1G20280, AT1G20890, AT1G20940, AT1G20970, AT1G21326, AT1G21440, AT1G21510, AT1G21670, AT1G21680, AT1G21770, AT1G21790, AT1G21940, AT1G21975, AT1G22160, AT1G22510, AT1G22600, AT1G22750, AT1G22767,
AT1G22850, AT1G22860, AT1G23040, AT1G23070, AT1G23200, AT1G23440, AT1G23710, AT1G23750, AT1G23830, AT1G24130, AT1G24530, AT1G24580, AT1G25300, AT1G25422, AT1G25570, AT1G26270, AT1G26665, AT1G26690, AT1G26790, AT1G27000, AT1G27150, AT1G27330, AT1G27420, AT1G27461, AT1G27470,
AT1G27480, AT1G27670, AT1G27930, AT1G27990, AT1G28395, AT1G28530, AT1G28540, AT1G28640, AT1G28680, AT1G28820, AT1G28830, AT1G29060, AT1G29310, AT1G29870, AT1G30130, AT1G30320, AT1G30630, AT1G30640, AT1G30660, AT1G30690, AT1G31150, AT1G31270, AT1G32610, AT1G32620, AT1G32710,
AT1G32880, AT1G33350, AT1G33360, AT1G33590, AT1G33600, AT1G33610, AT1G33612, AT1G34340, AT1G34420, AT1G34630, AT1G42480, AT1G43580, AT1G44000, AT1G47970, AT1G47980, AT1G48120, AT1G48210, AT1G48830, AT1G48840, AT1G49870, AT1G49952, AT1G50440, AT1G50450, AT1G50732, AT1G51210,
AT1G51400, AT1G51560, AT1G52220, AT1G52325, AT1G52343, AT1G52347, AT1G52415, AT1G52590, AT1G52600, AT1G52615, AT1G52618, AT1G52680, AT1G52790, AT1G52800, AT1G52855, AT1G52990, AT1G53025, AT1G53163, AT1G53340, AT1G53400, AT1G53560, AT1G53935, AT1G53950, AT1G54095, AT1G54200,
AT1G54310, AT1G54840, AT1G54850, AT1G54860, AT1G54870, AT1G55140, AT1G55265, AT1G55365, AT1G55525, AT1G55590, AT1G55820, AT1G56040, AT1G56045, AT1G56165, AT1G56180, AT1G56220, AT1G56710, AT1G57540, AT1G59950, AT1G60200, AT1G60380, AT1G61065, AT1G61200, AT1G61240, AT1G61370,
AT1G61780, AT1G61790, AT1G62181, AT1G62305, AT1G62420, AT1G63290, AT1G63420, AT1G63860, AT1G63880, AT1G64010, AT1G64020, AT1G64050, AT1G64065, AT1G64120, AT1G64130, AT1G64385, AT1G64470, AT1G64600, AT1G64618, AT1G65870, AT1G66553, AT1G66890, AT1G67310, AT1G67400, AT1G67700,
AT1G67785, AT1G67792, AT1G67856, AT1G68300, AT1G68440, AT1G68526, AT1G68620, AT1G68650, AT1G69460, AT1G69470, AT1G69480, AT1G69570, AT1G69800, AT1G69890, AT1G70280, AT1G70420, AT1G70480, AT1G70590, AT1G70640, AT1G70650, AT1G70949, AT1G70950, AT1G71110, AT1G71350, AT1G71695,
AT1G71710, AT1G71840, AT1G72190, AT1G72510, AT1G72820, AT1G73050, AT1G73120, AT1G73130, AT1G73170, AT1G73390, AT1G73560, AT1G73570, AT1G73580, AT1G73860, AT1G73875, AT1G73885, AT1G73920, AT1G73980, AT1G74370, AT1G74448, AT1G74450, AT1G74730, AT1G74840, AT1G74929, AT1G75090,
AT1G75170, AT1G75530, AT1G75590, AT1G75600, AT1G75620, AT1G75730, AT1G75740, AT1G75760, AT1G75770, AT1G75800, AT1G76020, AT1G76240, AT1G76290, AT1G76440, AT1G76450, AT1G76600, AT1G77220, AT1G77250, AT1G77370, AT1G77480, AT1G77770, AT1G77810, AT1G78020, AT1G78070, AT1G78140,
AT1G78150, AT1G78230, AT1G78280, AT1G78910, AT1G78995, AT1G79150, AT1G79630, AT1G79780, AT1G79950, AT1G80230, AT1G80550, AT1G80555, AT1G80570, AT1G80610, AT1G80850, AT2G01023, AT2G01275, AT2G01422, AT2G01554, AT2G01580, AT2G01600, AT2G01920, AT2G02410, AT2G03700, AT2G03740,
AT2G03810, AT2G04845, AT2G04850, AT2G05160, AT2G05430, AT2G05765, AT2G06908, AT2G08986, AT2G13720, AT2G14510, AT2G14710, AT2G15320, AT2G15555, AT2G15695, AT2G15950, AT2G15960, AT2G16490, AT2G17295, AT2G17500, AT2G17590, AT2G17680, AT2G17920, AT2G17960, AT2G18193, AT2G18240,
AT2G18340, AT2G18540, AT2G18680, AT2G18876, AT2G19210, AT2G19310, AT2G19320, AT2G19410, AT2G19790, AT2G19940, AT2G20250, AT2G21030, AT2G21040, AT2G21130, AT2G21300, AT2G21390, AT2G21510, AT2G21720, AT2G21780, AT2G21860, AT2G21960, AT2G22080, AT2G22145, AT2G22241, AT2G23171,
AT2G23390, AT2G23400, AT2G23790, AT2G24020, AT2G24130, AT2G24360, AT2G24410, AT2G24420, AT2G24440, AT2G24550, AT2G25270, AT2G25330, AT2G25430, AT2G25460, AT2G26380, AT2G27330, AT2G27340, AT2G27420, AT2G27590, AT2G27710, AT2G28200, AT2G28330, AT2G28720, AT2G28730, AT2G28940,
AT2G28990, AT2G29628, AT2G30000, AT2G30150, AT2G30700, AT2G30766, AT2G31130, AT2G31271, AT2G31790, AT2G31850, AT2G32020, AT2G32220, AT2G32315, AT2G32320, AT2G32415, AT2G33180, AT2G33630, AT2G33640, AT2G33680, AT2G34450, AT2G34460, AT2G34620, AT2G34740, AT2G34990, AT2G35795,
AT2G35880, AT2G36030, AT2G36140, AT2G36145, AT2G36200, AT2G36571, AT2G36580, AT2G36630, AT2G36632, AT2G36670, AT2G36895, AT2G37240, AT2G37290, AT2G37470, AT2G37478, AT2G37480, AT2G37585, AT2G37650, AT2G37660, AT2G37780, AT2G37810, AT2G37870, AT2G37880, AT2G37980, AT2G38610,
AT2G38660, AT2G38740, AT2G38820, AT2G38905, AT2G39170, AT2G39260, AT2G39270, AT2G39320, AT2G39851, AT2G39865, AT2G39870, AT2G39950, AT2G40120, AT2G40310, AT2G40350, AT2G40400, AT2G40480, AT2G40600, AT2G40640, AT2G40860, AT2G40995, AT2G41190, AT2G41312, AT2G41710, AT2G41870,
AT2G42220, AT2G42560, AT2G42750, AT2G42950, AT2G42975, AT2G43018, AT2G43120, AT2G43240, AT2G43390, AT2G43480, AT2G44300, AT2G44304, AT2G44320, AT2G44330, AT2G44660, AT2G44730, AT2G44920, AT2G45300, AT2G45412, AT2G45590, AT2G45610, AT2G45630, AT2G45720, AT2G45730, AT2G45820,
AT2G45840, AT2G45910, AT2G46170, AT2G46290, AT2G46300, AT2G46308, AT2G46520, AT2G46535, AT2G46550, AT2G46630, AT2G46640, AT2G46787, AT2G46810, AT2G46910, AT2G46995, AT2G47350, AT2G47390, AT2G47640, AT2G47660, AT2G47710, AT2G47720, AT2G47740, AT2G47780, AT2G48000, AT2G48030,
AT2G48130, AT3G01060, AT3G01322, AT3G01570, AT3G01572, AT3G01620, AT3G01630, AT3G01850, AT3G01860, AT3G02315, AT3G02320, AT3G02330, AT3G02335, AT3G02340, AT3G02390, AT3G02480, AT3G02960, AT3G03150, AT3G03160, AT3G03170, AT3G03290, AT3G03440, AT3G03620, AT3G03626, AT3G03680,
AT3G03790, AT3G04040, AT3G04250, AT3G04640, AT3G05193, AT3G05260, AT3G05390, AT3G05400, AT3G05425, AT3G05430, AT3G05460, AT3G05600, AT3G05700, AT3G05858, AT3G06130, AT3G06280, AT3G06570, AT3G06590, AT3G06670, AT3G06750, AT3G06780, AT3G06868, AT3G07150, AT3G07250, AT3G07260,
AT3G07940, AT3G08670, AT3G08780, AT3G08790, AT3G08890, AT3G09470, AT3G09480, AT3G09490, AT3G09550, AT3G09690, AT3G09870, AT3G10415, AT3G10510, AT3G10595, AT3G10750, AT3G11395, AT3G11405, AT3G11415, AT3G11560, AT3G11770, AT3G12150, AT3G12210, AT3G12320, AT3G12502, AT3G13040,
AT3G13310, AT3G13510, AT3G13525, AT3G13670, AT3G13740, AT3G13980, AT3G14060, AT3G14067, AT3G14160, AT3G14330, AT3G14340, AT3G14430, AT3G14595, AT3G14870, AT3G15090, AT3G15180, AT3G15200, AT3G15250, AT3G15251, AT3G15280, AT3G15290, AT3G15357, AT3G15420, AT3G15430, AT3G15520,
AT3G15548, AT3G15550, AT3G15670, AT3G16117, AT3G16120, AT3G16175, AT3G16300, AT3G16851, AT3G16990, AT3G17250, AT3G17365, AT3G17520, AT3G17530, AT3G18170, AT3G18350, AT3G18360, AT3G18362, AT3G18860, AT3G18950, AT3G19000, AT3G19035, AT3G19274, AT3G19340, AT3G19540, AT3G20015,
AT3G20170, AT3G20340, AT3G20820, AT3G21140, AT3G21320, AT3G21460, AT3G21600, AT3G21781, AT3G22100, AT3G22250, AT3G22440, AT3G22510, AT3G22670, AT3G22968, AT3G22970, AT3G23080, AT3G23700, AT3G24180, AT3G24190, AT3G24612, AT3G24614, AT3G24615, AT3G24780, AT3G24840, AT3G24929,
AT3G25160, AT3G25233, AT3G25240, AT3G25400, AT3G25880, AT3G26360, AT3G26910, AT3G26935, AT3G27025, AT3G27210, AT3G27250, AT3G27360, AT3G27680, AT3G27870, AT3G28430, AT3G28590, AT3G28690, AT3G29075, AT3G29305, AT3G29310, AT3G29720, AT3G30230, AT3G30235, AT3G30580, AT3G31051,
AT3G31910, AT3G32896, AT3G32905, AT3G42148, AT3G42150, AT3G42786, AT3G44950, AT3G45820, AT3G45830, AT3G45950, AT3G45955, AT3G46020, AT3G46450, AT3G46630, AT3G46720, AT3G47010, AT3G47020, AT3G48390, AT3G48510, AT3G48515, AT3G48660, AT3G48800, AT3G48810, AT3G48820, AT3G48830,
AT3G49140, AT3G49540, AT3G49796, AT3G49830, AT3G49890, AT3G50380, AT3G50650, AT3G50651, AT3G50690, AT3G50845, AT3G50850, AT3G50860, AT3G50895, AT3G50910, AT3G51000, AT3G51070, AT3G51200, AT3G51220, AT3G51250, AT3G51360, AT3G51470, AT3G51750, AT3G51890, AT3G51980, AT3G51990,
AT3G52110, AT3G52220, AT3G52230, AT3G53040, AT3G53170, AT3G53400, AT3G53402, AT3G53470, AT3G53640, AT3G53650, AT3G53668, AT3G53670, AT3G53830, AT3G53850, AT3G54000, AT3G54130, AT3G54440, AT3G54500, AT3G54625, AT3G54680, AT3G54804, AT3G55570, AT3G55573, AT3G55640, AT3G55840,
AT3G56020, AT3G56050, AT3G56140, AT3G56320, AT3G56330, AT3G56350, AT3G56360, AT3G56370, AT3G56570, AT3G56580, AT3G56600, AT3G56750, AT3G56920, AT3G57540, AT3G57570, AT3G57890, AT3G57970, AT3G58140, AT3G58440, AT3G58450, AT3G58640, AT3G58980, AT3G59052, AT3G59200, AT3G59470,
AT3G59490, AT3G59500, AT3G59580, AT3G60200, AT3G60490, AT3G60510, AT3G60540, AT3G60690, AT3G61260, AT3G61420, AT3G61690, AT3G61826, AT3G61930, AT3G61960, AT3G62097, AT3G62110, AT3G62260, AT3G62590, AT3G62710, AT3G62988, AT3G62990, AT3G63020, AT3G63070, AT3G63290, AT3G63340,
AT3G63460, AT3G63480, AT4G00040, AT4G00085, AT4G00170, AT4G00695, AT4G00700, AT4G00810, AT4G00840, AT4G00990, AT4G01130, AT4G01328, AT4G01670, AT4G01810, AT4G01860, AT4G01865, AT4G01880, AT4G01883, AT4G02005, AT4G02110, AT4G02940, AT4G03010, AT4G03150, AT4G03200, AT4G03340,
AT4G03610, AT4G04650, AT4G04690, AT4G05070, AT4G05071, AT4G05470, AT4G05523, AT4G06688, AT4G07950, AT4G08240, AT4G08330, AT4G09060, AT4G09120, AT4G09432, AT4G09620, AT4G09630, AT4G09750, AT4G10730, AT4G10940, AT4G10955, AT4G10970, AT4G11175, AT4G11355, AT4G11390, AT4G11560,
AT4G11570, AT4G11845, AT4G11910, AT4G12130, AT4G12432, AT4G12680, AT4G13010, AT4G13245, AT4G13530, AT4G13840, AT4G14260, AT4G14270, AT4G14310, AT4G14315, AT4G14420, AT4G14490, AT4G14500, AT4G14620, AT4G14622, AT4G14720, AT4G14740, AT4G14900, AT4G15080, AT4G15120, AT4G15140,
AT4G15470, AT4G15545, AT4G15620, AT4G15955, AT4G16155, AT4G16180, AT4G16190, AT4G16490, AT4G16500, AT4G16510, AT4G16550, AT4G16630, AT4G16660, AT4G17100, AT4G17280, AT4G17540, AT4G17560, AT4G17718, AT4G17720, AT4G18080, AT4G18090, AT4G18580, AT4G18590, AT4G18810, AT4G18815,
AT4G18920, AT4G18940, AT4G19130, AT4G19140, AT4G19190, AT4G19380, AT4G19420, AT4G19480, AT4G19550, AT4G20250, AT4G20690, AT4G20700, AT4G20760, AT4G21010, AT4G21020, AT4G21260, AT4G21310, AT4G21926, AT4G21930, AT4G22217, AT4G22580, AT4G22592, AT4G22730, AT4G23050, AT4G23420,
AT4G23432, AT4G23620, AT4G24100, AT4G24110, AT4G24480, AT4G25580, AT4G25620, AT4G25660, AT4G25670, AT4G25672, AT4G26450, AT4G26630, AT4G26770, AT4G26810, AT4G27530, AT4G27657, AT4G27720, AT4G27840, AT4G27930, AT4G27980, AT4G28140, AT4G28290, AT4G28405, AT4G29390, AT4G29400,
AT4G29610, AT4G29905, AT4G29950, AT4G29960, AT4G30060, AT4G30250, AT4G30490, AT4G30500, AT4G30620, AT4G30630, AT4G30780, AT4G30830, AT4G31115, AT4G31310, AT4G31330, AT4G31340, AT4G31510, AT4G32080, AT4G32105, AT4G32330, AT4G32480, AT4G32670, AT4G32750, AT4G32760, AT4G33080,
AT4G33310, AT4G33467, AT4G33540, AT4G33550, AT4G33560, AT4G33625, AT4G33905, AT4G33980, AT4G34630, AT4G34810, AT4G34840, AT4G35170, AT4G35720, AT4G35850, AT4G36600, AT4G36700, AT4G36820, AT4G37220, AT4G37240, AT4G37380, AT4G37480, AT4G37895, AT4G38060, AT4G38401, AT4G38410,
AT4G38700, AT4G38810, AT4G38940, AT4G38950, AT4G39050, AT4G39420, AT4G39615, AT4G39700, AT4G39838, AT4G39952, AT4G39986, AT4G40011, AT4G40065, AT4G40070, AT5G01075, AT5G01200, AT5G01260, AT5G01350, AT5G01420, AT5G01670, AT5G01850, AT5G01881, AT5G02021, AT5G02090, AT5G02160,
AT5G02220, AT5G02430, AT5G02570, AT5G02580, AT5G02660, AT5G02811, AT5G02940, AT5G02950, AT5G02960, AT5G03140, AT5G03285, AT5G03495, AT5G03705, AT5G03905, AT5G03990, AT5G04000, AT5G04090, AT5G04120, AT5G04250, AT5G04270, AT5G04460, AT5G04885, AT5G05200, AT5G05210, AT5G05220,
AT5G05250, AT5G05965, AT5G06220, AT5G06970, AT5G06980, AT5G07090, AT5G07360, AT5G08139, AT5G08430, AT5G08630, AT5G08670, AT5G08680, AT5G09445, AT5G09620, AT5G09940, AT5G10070, AT5G10080, AT5G10190, AT5G10730, AT5G10740, AT5G10745, AT5G10980, AT5G10990, AT5G11090, AT5G11700,
AT5G11980, AT5G11990, AT5G12930, AT5G12940, AT5G13100, AT5G13140, AT5G14370, AT5G14500, AT5G15175, AT5G15180, AT5G15190, AT5G15500, AT5G15510, AT5G15560, AT5G15570, AT5G15845, AT5G15853, AT5G15910, AT5G15948, AT5G15950, AT5G16090, AT5G16110, AT5G16120, AT5G16200, AT5G16210,
AT5G16375, AT5G16500, AT5G16810, AT5G16990, AT5G17040, AT5G17233, AT5G17262, AT5G17660, AT5G17670, AT5G17750, AT5G17795, AT5G18320, AT5G18340, AT5G18450, AT5G18460, AT5G18470, AT5G18850, AT5G18910, AT5G18920, AT5G19300, AT5G19390, AT5G19930, AT5G19940, AT5G19970, AT5G20190,
AT5G21110, AT5G21940, AT5G22190, AT5G22450, AT5G22470, AT5G22580, AT5G22730, AT5G22788, AT5G22794, AT5G23280, AT5G23330, AT5G23470, AT5G23890, AT5G24060, AT5G24155, AT5G24580, AT5G24690, AT5G24710, AT5G24810, AT5G24820, AT5G24940, AT5G24970, AT5G24980, AT5G25100, AT5G25240,
AT5G25280, AT5G25340, AT5G25430, AT5G25550, AT5G26010, AT5G26840, AT5G26990, AT5G27238, AT5G27460, AT5G27470, AT5G27760, AT5G28060, AT5G28262, AT5G28520, AT5G28740, AT5G29560, AT5G33390, AT5G35450, AT5G36100, AT5G36210, AT5G37710, AT5G38200, AT5G39350, AT5G39520, AT5G39535,
AT5G39560, AT5G39570, AT5G40290, AT5G40340, AT5G40660, AT5G40670, AT5G40800, AT5G40855, AT5G40860, AT5G40945, AT5G41050, AT5G41060, AT5G42050, AT5G42440, AT5G42570, AT5G42680, AT5G43100, AT5G43540, AT5G43550, AT5G43770, AT5G43830, AT5G43870, AT5G44060, AT5G44260, AT5G44310,
AT5G44860, AT5G45200, AT5G45480, AT5G45630, AT5G45660, AT5G45690, AT5G45700, AT5G45740, AT5G45745, AT5G45790, AT5G45840, AT5G46380, AT5G46390, AT5G46870, AT5G46874, AT5G47020, AT5G47070, AT5G47180, AT5G47190, AT5G47380, AT5G47400, AT5G47420, AT5G47530, AT5G47550, AT5G47590,
AT5G48610, AT5G48655, AT5G49140, AT5G49152, AT5G49320, AT5G49540, AT5G49555, AT5G49700, AT5G50136, AT5G50140, AT5G50230, AT5G50360, AT5G50361, AT5G50460, AT5G51110, AT5G51340, AT5G51670, AT5G51740, AT5G51830, AT5G51900, AT5G51980, AT5G52420, AT5G52430, AT5G52580, AT5G52950,
AT5G52960, AT5G52980, AT5G52990, AT5G53045, AT5G53050, AT5G53140, AT5G53220, AT5G53260, AT5G53270, AT5G53440, AT5G53490, AT5G53570, AT5G54300, AT5G54540, AT5G54970, AT5G55040, AT5G55135, AT5G55180, AT5G55505, AT5G55508, AT5G55580, AT5G55950, AT5G56040, AT5G56100, AT5G56190,
AT5G57100, AT5G57230, AT5G57345, AT5G57760, AT5G57790, AT5G58090, AT5G58100, AT5G58150, AT5G58160, AT5G58400, AT5G58620, AT5G58800, AT5G59080, AT5G59330, AT5G59480, AT5G59740, AT5G59960, AT5G59990, AT5G60630, AT5G61190, AT5G61510, AT5G61520, AT5G61530, AT5G61820, AT5G61830,
AT5G61940, AT5G62400, AT5G62420, AT5G63190, AT5G63380, AT5G63700, AT5G64170, AT5G64180, AT5G64220, AT5G64710, AT5G64780, AT5G64790, AT5G64850, AT5G64910, AT5G64970, AT5G64980, AT5G65120, AT5G65166, AT5G65260, AT5G65300, AT5G65370, AT5G65440, AT5G65840, AT5G65850, AT5G65950,
AT5G66050, AT5G66053, AT5G66120, AT5G66340, AT5G66480, AT5G66520, AT5G66568, AT5G66580, AT5G66650, AT5G66660, AT5G66740, AT5G66810, AT5G67140, AT5G67220, AT5G67410, AT5G67455, AT5G67460, ATAF1, ATATH8, ATB' BETA, ATCSA-1, ATECP31, ATERDJ3B, ATG18B, ATG8E,
ATG8G, ATGSTF13, ATH13, ATK1, AtLEA4-1, ATLP-1, ATOEP16-2, ATP-PRT2, ATPC1, ATRAD17, ATS3, AtS40-3, ATSDI1, ATSK12, ATSPO11-1, ATTPPA, ATTRX4, AUG6, BAG1, BAG2, BAG7, BAK1, BAM1, BAM2, BAM4,
BARD1, BBD1, BBX10, BBX16, BBX19, BBX27, BBX28, BBX29, BBX31, BBX32, BEH2, BES1, BETA-OHASE 2, BGLU25, BGLU43, BGLU44, BIM2, BIP3, BMY3, BOA, BOR5, BRCA2(IV), BRCA2B, BRG2, BRG3,
BRU6, BRX, BRXL4, BT1, BT2, BTI3, BTS, BUB3.1, BUG22, bZIP, BZIP25, bZIP5, BZR1, c-NAD-MDH1, CAB1, CAB2, CAC1, CAD5, CAD9, CALS1, CALS5, CAM2, CAMBP25, CAP1, CaS,
CAT2, CAT7, CAX3, CAX7, CBF1, CBF2, CBF4, CBSX4, CCA1, CCB3, CDF1, CDF2, CDT1A, CDT1B, CEJ1, CESA1, CGLD27, CH1, CHR4, CHR5, CHY1, CID6, CIPK12, CIPK15, CIPK16,
CIPK9, ckl4, CKX5, CLE40, CLH1, CLPP5, CLS, CLT1, CNI1, CNX1, CNX3, CO, COL2, COL4, COL5, COR15A, COR27, COR314-TM2, COR413-PM1, COR413-PM2, CP12-1, CPA, CPI1, CPK15, CPL3,
Cpn60beta3, CPR5, CPSRP54, cPT1, CRD1, CRF3, CRF4, CRF5, CRF6, CRK41, CRL, CRN, CRR21, CRR3, CRT1a, CRT1b, CRU3, CRY3, CS26, CSN5B, CSP3, CSY3, CW9, CYCB2;3, CYCD1;1,
CYCP2;1, cycp3;1, CYCT1;2, CYP79C1, CYP81D4, CYP86A7, CYP97B3, CYSA, CYTC-2, DAA1, DAL1, DAN1, DAW1, DDL, DEAR2, DEG4, DER1, DGAT3, DGD1, DGK1, DHAR3, DHDPS2, DIN10, DIN4, DJ1A,
DJ1B, DL1E, DMC1, DML2, DREB2B, DREB2C, DRT112, DTA2, DUF6, DWA3, DWF5, ECA4, ECIP1, ECP63, EDA4, EDA6, EDA8, EDL3, EDR2, EFS, EIF4A-2, ELF4-L1, EMB2421, EMB2453, emb2731,
EMB2766, EMB3126, EMB3147, EMB975, EME1B, ENDO5, ENODL11, ENODL16, ENODL2, ENP, EPC1, EPR1, ERCC1, ERD10, ERD14, ERD2, ERD9, ERF15, ERF8, ERS, ETC1, ETFQO, ETG1, ETP1, EX1,
EXL2, EXL4, EXLA1, EXLA2, EXO70H3, EXPA16, EXPA2, FAP1, FBA1, FBH3, FBP, FBS1, FBS3, FBW2, FD1, FdC2, FDH, FED A, FEI2, FER2, FER3, FER4, Fes1C, FH6, FHY1,
FIB, FIM1, FIP2, FKF1, FLA18, FLC, FLR1, FLS1, FMO, FMO GS-OX1, FMO GS-OX3, FNR2, FRA1, FRO3, FRS11, ftsh10, ftsh7, FUS9, FUT3, FUT4, FZL, G2484-1, G3Pp4, GALS2, GAMMA CA3,
GAMMA-VPE, GAPCP-1, GAPCP-2, GATA19, GATL2, GAUT4, GAUT7, GBF1, GBF2, GBF3, GBSS1, GDPD2, GDPD5, GEA6, GEX2, GH3.1, GH3.3, GH9A1, GH9A3, GH9B16, GI, GIF3, GLN1;5, GLX1, GLYI4,
GLYI7, GolS10, GolS2, GolS3, GPAT7, GPX6, GPX8, GR1, GRF8, GRH1, GRP2, GRP2B, GSTF8, GSTL3, GSTU1, GSTU18, GSTU9, GTE7, GTE8, GTL1, GulLO5, GulLO6, GUN5, GUT1, H2AXA,
HA11, HA3, HAE, HAI1, HAI2, HAOX2, HAT2, HB-7, HB17, HCA2, HCAR, HCEF1, HCF107, HCF109, HCF136, HCF244, HEC1, HEME1, HEME2, HGO, HHP3, HIRA, HIS1-3, HIT3, HMGB3,
HMGB4, HMGB6, HOG1, HON4, HON5, HPR, HRD, Hrd1B, HSA32, HSC70-1, HSF3, HSFA1E, HSFA3, HTA7, HTA8, HTB11, HTB9, HUB2, HVA22B, HVA22K, IAA19, IAA30, IAA7, IBR5, ICK1,
ICME-LIKE2, IDD1, IDH-V, IKU1, IMD2, IMPA-9, IPK2a, iqd32, IQD5, IRX14, IRX14-L, IRX9-L, ISU1, ITPK1, IWS1, JAC1, JAZ6, KAB1, KAI2, KAT2, KCO5, KICP-02, KIN10, KIN2, KINESIN-12B,
KLCR2, KMS2, KNAT4, KT2/3, KUP3, KUP5, LACS8, LBD1, LBD4, LBD41, LCV2, LDOX, LEA, LEA18, LEA7, LEJ2, LHB1B1, LHB1B2, LHCA1, LHCA4, Lhca5, Lhca6, LHCB2.2, LHCB2.3, LHCB4.1,
LHCB6, LHY, LIG6, LON2, LP1, LPA3, LPAT5, LPPepsilon1, LPPgamma, LSF1, LTP3, LUP2, M10, MAF3, MAN7, MAP18, MAP65-2, MAPKKK14, MAPKKK16, MAPKKK17, MAPKKK18, MBD4, MBD7, MC4, MCC1,
MCCA, MCM10, MDAR1, MEB2, MEE31, MEE62, MEE65, MEE67, MEF20, MES8, MGP3, MGT7, MIF1, MIOX1, MIPS1, MIPS2, MIPS3, MIR156c, MIR158a, MIR158b, MIR159a, MIR164c, MIR165a, MIR168b, MIR172b,
MIR408, MIR777, MIR825, MIR867, MKK10, MLO4, MPC, MPK15, MPK20, MPK5, MPK7, MRH1, MRL1, MRL7-L, MS5, MSH4, MSL2, MSRB1, MT1A, MT2B, MTACP-1, MTHSC70-2, MTM1, MTP11, MUR3,
MYB102, MYB105, MYB107, MYB116, MYB12, MYB3, MYB47, MYB70, MYB73, MYB77, MYB97, NAC019, NAC032, NAC047, NAC053, NAC062, NAC069, NAC076, NAC086, NAC089, NAC102, NAC2, NAC3, NAD-ME2, NAGK,
NAMT1, NCED9, NDA1, NDB2, NDB3, NDF5, NdhL, NdhO, NEF1, NET2C, NET3A, NF-YA1, NF-YB5, NF-YB8, NF-YC2, NF-YC9, NFD4, NFU1, NHD1, NHX3, NodGS, NOL, NPL41, NPR3, NPY3,
NS1, NSP2, NTL8, NTMC2T2.1, NTMC2T6.2, NUDT2, NUDX25, NYC1, NYE1, OEP6, OHP, OLEO1, OPT3, ORA47, ORG1, ORP1C, OSB1, OTLD1, OTP81, OXS2, p24beta2, p24delta5, P58IPK, PAA2, PABN1,
PAO2, PAO3, PAP16, PAR1, PBP1, PBS2, PCAP1, PCL1, PD1, PDAT, PDC2, PDH-E1 BETA, PDIL1-1, PDIL1-3, PDIL1-6, PDIL2-2, PDS1, PDV1, PDX1.2, PEN3, PER1, PERK14, PETE1, PEX11D, PEX12,
PEX22, PFA-DSP3, PFK2, PGR5-LIKE A, PHB1, PHB5, PHO2, Phox3, PHR1, PHS1, PI4K GAMMA 4, PI4K GAMMA 7, PIF4, PIL6, PIMT2, PIN4, PIRL4, PIRL9, PLDGAMMA2, PLDP2, PLP3a, PLP3b, PLPB, PMAT1, PMEPCRF,
PMSR4, PnsB1, PnsL2, POD1, POP2, POR C, PORB, PP2-A15, PP2A, PP2CG1, PPa2, PPD1, PQL3, PRA1.A3, PRA8, PRF5, PRIN2, PRK, PRN, PRR3, PRR5, PRR7, PRR9, PSAE-1, PSAE-2,
PSAH-1, PSAH2, PSAN, PSAT1, PSB27, PSB28, PSB29, PSBO1, PSBO2, PSBP-1, PSBP-2, PSBQ-2, PSBQA, PSBR, PSBTN, PSBW, PSBX, PSI-P, PSRP5, PSY1, PTAC16, PTF1, PUB18, PUB19, PUB24,
PUB9, PUM18, PUM5, PUP16, PYE, PYL7, PYR4, PYRB, QQS, RAB18, RAB1A, RAB1C, RAB28, RAB6A, RABA1c, RABA2b, RABA2c, RABA4a, RABA4B, RAD23C, RAD4, RALFL32, RBCS1A, RBCS3B, RBL,
RBOHB, RD20, RDM1, REN1, RGF6, RGP2, RH20, RHC1A, RHD1, RHL2, RIBA2, RIBA3, RKF3, RKP, RLP1, RLP16, RLP22, RLP28, RMA1, RMA2, ROC7, ROPGEF1, ROPGEF6, RPA70C, RPC14,
RPL23AA, RPL27, RPL3B, RPN12b, RPS15AD, RPS2, RRP41, RSH3, RSZ21, RTNLB13, RUP1, RVE1, RVE2, S6K2, SAC8, SAG20, SAH7, SAMTL, SAR1B, SBE2.1, SBPASE, SBT4.13, SCAMP2, SCL8, scpl1,
scpl17, scpl20, SCPL49, SD3, SDC, SDF2, SDG11, SDG14, SDH2-1, SDH2-3, SDN2, SDR5, SEC, SEC22, SEC61 BETA, SEP1, SEP2, SEP3, SFH12, SGR2, SHD, SHL1, SHV3, SIEL, SIG4,
SIP1, SIP2, SIP3, SIP4, SIRANBP, SIS, SK13, SK20, SK21, SK5, SKIP1, SKIP16, SKIP2, SKIP6, SKP2A, SKP2B, SLK1, SLK2, smB, SMC2, SmD3, SMO1-2, SNRK2.3, SNRK2.7, SOL1,
SPD1, SPHK1, SPHK2, SPL8, SPPA, SPS1, SPS3F, SQE6, SQN, SQS1, SRF2, SRF3, SRG3, SRS, SRS4, SRS5, SS1, SS3, STE1, STP14, STR18, STY1, STY17, STY8, SUC1,
SUC2, SUC5, SULTR1;2, SUVR4, SWEET14, SWI1, SYN2, SYP23, SYP41, SYP43, SYP73, SYTA, TAF14, TAF8, TAPX, TAT7, TBL19, TBL22, TBL27, TBL41, TBL45, TBP1, TBP2, TDP1, TEM1,
TES, TET14, TET2, TET3, TET4, THH1, THIC, TIC, Tic22-III, TIL, TIM10, TIM17-1, TIN1, TIR1, TKL, TLP-3, TMAC2, TMM, TOC1, TOC132, TOM2A, TOM3, TOZ, TPC1, TPPE,
TPPF, TPPG, TPPH, TPS7, TRFL1, TRFL3, TRFL6, TRM34, TRM5, TRM6, TROL, TRP1, TRX-M4, TSPO, TTG2, TZP, U2AF35B, U3D, UBC16, UBC18, UBC32, UBP7, UBQ10, UBQ11, UCP3,
UGE1, UGE2, UGE5, UGP1, UGT71C4, UGT75B2, UGT78D2, UGT78D3, UGT84A2, UGT85A3, UGT87A2, UMAMIT11, UMAMIT2, UMAMIT22, UMAMIT9, UNE11, UNE18, UNE5, UP6, UPL4, UPL7, UVR3, UXS3, VAB1, VAMP712,
VHA-A2, VHP2;2, VIK, VIM1, VIM5, VPS41, VPS54, VRN5, VTI1B, WAKL4, WCRKC2, WIN2, WIP2, WNK3, WNK6, WOX4, WOX5, WRKY2, WRKY35, WRKY47, WRKY51, WRKY8, XBAT33, XERO1, XLG2,
XRCC3, XT2, XTH6, XTH7, XTH9, Y14, YCF37, YLMG2, YSL5, YSL6, YUC10, YUC8, ZFHD1, ZFN1, ZIF1, ZKT
